PMC9528977-supp Gr.276665.122 Supplemental Table S3.xls-T Mural Vs C Mural Up-Up-regulated DEG Between Control And Glucocorticoid Treated Embryos In Mural
Homo sapiens, Enrichr library Rummagene signatures

Study: PMC9528977
Set type: gene sets mined from supplementary tables of open-access papers
Resource: https://rummagene.com/

Labelled up (114):
PSMC1, SETSIP, RAD23A, MSH3, NKD2, RPL26, SMN1, ZNF688, BRAF, ASS1, PSMA7, ALPP, HNRNPA1L3, RPL32, CHCHD10, CDK20, EIF5AL1, REEP6, SPAG5, MLST8, MPHOSPH8, CDX2, S100A9, RRS1, LARP7,
RPL8, NEK2, GAL, IRX2, PRR14, FASTKD4, SET, PABPC1, QTRT1, H2AC4, EIF5A, ATP5MG, CENPV, TAX1BP3, THAP7, PPP1R14A, NT5DC2, LENG1, RPS3A, KNOP1, TXNRD2, IMPDH2, CXCL14, FABP3, NFYB,
MITD1, FXYD4, KIAA0825, PA2G4, IPO7, RPL9, TRIR, SMN2, NDUFC1, TWF2, HES6, EIF3F, RFC1, MRPL23, MZT2A, LMOD2, KYAT1, HNRNPA1, NMI, H1-10, SNAPIN, H2AC8, HNRNPA1L2, NSUN4, ATP5MGL,
SH3BP2, TRMT6, KCNJ3, PITX1, UCHL1, RPS2, TONSL, RPS7, MZT2B, DCAF15, TUBGCP6, ALYREF, MCUB, MTCH1, PLEK2, RPL23, OXLD1, SH3GLB2, HNRNPD, ALPI, HMGB1, ISOC2, DPPA3, COX7B2, PABPC4,
CCDC137, KHDRBS3, SMC4, CBS, NHERF1, NOL7, PABPC3, RPL26L1, CLIC3, ALPG, DCTPP1, MBOAT1, H1-2, H2AZ2
